microRNA set: FBXO3
Species: Homo sapiens
Database: miEAA, miRTarBase mature

microRNAs (9):
hsa-miR-20a-5p, hsa-let-7d-5p, hsa-miR-26b-5p, hsa-miR-15a-5p, hsa-miR-16-5p, hsa-miR-30b-5p, hsa-miR-142-3p, hsa-miR-192-5p, hsa-miR-21-5p
